Organism: Homo sapiens
Source: Harmonizome dataset Klijn et al., Nat. Biotechnol., 2015 Cell Line Gene Expression Profiles
Set type: cell line
Association: gene-cell line associations by differential expression of gene across cell lines
Measurement: gene expression by RNA-seq

High expression (1641):
ZNF830, MOB1B, STBD1, GRSF1, NBEAL1, SNORD27, SNORD26, SNORD28, ATP8B5P, FAM47E-STBD1, CPAP, SNORD75, SNORD29, SNORD78, EDRF1, SNORD30, SNORD76, SNORD44, CASP6, SNORD18A, SNORD77, LOC100288637, NSD2, ARHGAP11B, FOXP3,
SNORD88C, SLC25A20, CEP70, MIR3176, SLC37A4, DGKH, EAF2, EDEM3, SNORD79, PMVK, CUL1, SNORD25, CTC1, TRAM1, KLHDC4, TMOD4, MYBPC2, LOC100132731, MIR4258, LOC644961, SNORD87, AGO3, SMG7-AS1, SNORD22, SCARNA22,
DNAJC1, SNORD31, SNORD81, SNORD35A, KCTD3, LIME1, PKP2, MIR4517, SNORD47, COX20, FLACC1, SNORD34, CLK2, LOC645405, FNBP4, SNORD33, SNORA26, PSMD6-AS2, SNORD5, MIR4722, LOC100505870, SNORD56, SNORD88B, LOC344967, MIR1254-1,
ALDH8A1, SNORD37, PYCR2, LASP1NB, LIG3, SEC14L1P1, ZBTB37, FGFR3, PM20D2, MIB1, SMG1P3, SF3B2, NBPF12, MIR555, SNORA16A, LOC100506458, LOC284009, SNORD101, PGBD2, SNORA44, SNORD14B, CD160, KHDC4, HNRNPU, CPEB3,
GGN, ARHGEF2, UCHL5, AGAP6, CACYBP, LOC728743, ZNF335, SMG1P5, SNORD60, CKAP2, ARHGEF12, LCORL, IL10RB-DT, MIR641, MIR3620, COMMD3, SNORD80, ZNF575, TOMM40L, SNORA33, MSH5, TSACC, SLC25A53, TRIM72, DIP2C,
SNORA41, PRRC2C, PLEKHH3, CEP350, GORAB, HSPA14, AFF1, SCLT1, CDK10, OCLM, EHBP1L1, LOC100130428, ACP4, SNORA52, SNORD100, SNORD19, SNORD2, SUB1, GPHRA, SNTB2, PRDM1, IFNAR2, SNORD14C, ME2, RRM2,
NUF2, DCAF4L1, FAIM, RPSA2, MUS81, PAQR6, ZXDA, MIR1304, BCLAF3, PTK2B, ACRV1, USP21, SNORD32A, LRRC39, HMGN5, STIM1, PI4K2B, LOC391322, SNORD99, YY1AP1, MSTO1, ASPM, OVOL3, SETD1B, LRTM3,
DESI1, ZNF44, ZCCHC8, CSPP1, POGK, FBH1, KIF21B, ZNF595, MIR3916, GLDC, MBNL1, MIR4687, MIR647, KLHL12, NBEA, COMMD3-BMI1, MT-TM, SCARB2, CATSPERD, SLC7A5P2, TRMT44, KLLN, SNORD69, SPTY2D1, DDX24,
SNORA24, PSMD7, MIR1227, ITM2C, SNORD74, TMPPE, MIR4453, NR1I3, SCARNA13, CREG1, P2RX4, SNORA40, LOC286437, MIR877, SNORA55, LOC100505991, SNORA48, JADE1, SDHA, MYBPC3, SNORD14A, POLN, ANP32E, UAP1, SNORD54,
RAB36, PHKG1, SNORA81, MSH5-SAPCD1, SUPT3H, SNORD59A, USF1, SNORA3A, DCLRE1C, MIR1248, HOOK3, UCP3, AGAP5, BAK1, DNASE1L2, RNF10, SNORA4, BMI1, XPNPEP1, CHRNA10, LOC339666, ATOSA, MISFA, TMEM161B, SKA1,
CCSAP, MIR4453HG, SNORD35B, AGK, CLPTM1L, SNORA8, SNORD14D, SNORA6, BUB1, TTLL7, ITGB7, UBXN2B, REEP4, EP400P1, LOC100507131, TRDMT1, GALM, NPLOC4, ANKRD16, LBR, ANKRD23, ACSBG2, SEC24B-AS1, HYCC2, PPP3CC,
CENPE, CENPT, KLHL20, SNORD46, SNORD50B, MIR4793, WASH3P, PDE3B, CHAC2, CCDC162P, INE1, ATP8B2, IQCB1, TADA1, LOC729162, CCNF, ARHGAP30, HAX1, SREBF1, AANAT, SLC26A5, LOC642846, UBE2Q1, S100PBP, GNRH1,
NEK2, UCK2, DENND1B, TMEM161B-DT, MSTO2P, SNORD97, TOR3A, SPCS2, UTP3, SNORD59B, ATP7A, SMCHD1, ZXDB, PTP4A3, KIAA1217, RNF122, ZNF276, LINC01140, C1orf21, H2BC20P, GON4L, SUV39H2, MIR3658, HAUS3, TOP2B,
PARGP1, SAP30, SCOC-AS1, ZNF681, TMEM63A, PDSS1, RUFY3, SNORA25, ZEB1-AS1, NDUFV2, FMNL1, SNORA61, LINC01347, RBL1, ETV3L, ARHGAP10, SNORA1, INPP4A, C4orf46, ANKRD12, MID1IP1, ZNF441, SNORD19B, SNORD51, CENPL,
ZNF767P, UBE2E1, PPOX, TMEM168, SNORD58A, KANSL2, ZNRF2P2, MIR17HG, SNORA18, GPATCH11, SNORA63, LOC644656, C6orf163, LOC441124, KNTC1, CAMKK2, TMCO1, MGAT3, LOC100288162, LOC100127974, CLEC4A, DPY19L2P3, POLQ, ZGRF1, LOC400927,
ARMC5, SNORA32, SNORD94, DUSP12, ZFYVE28, LOC645513, FNIP2, CHML, FAM156A, KANSL3, TIMM23B, DDX51, SMG5, PMF1, SPCS1, SNORA71B, HMGN4, SNORA17A, TTC28-AS1, LOC256880, DEDD, CDCA2, ZC3H12B, ALDH9A1, EIF2AK3,
HAGH, MACROD2, ZBTB38, C1RL-AS1, LDHAL6A, UBAP2L, TMEM38A, ARID1A, GCNA, GPATCH4, NFATC2IP, MECR, SNORD57, DENND4B, SHCBP1, ZNF280D, ANAPC4, LRRC46, BTN2A3P, LHB, SNORD38B, SNORD12, C19orf73, AMPD1, C21orf91-OT1,
DRC3, PIEZO1, ZNF675, ASH1L-AS1, TEC, UBQLN4, HNRNPDL, GEN1, MIR3653, LOC100335030, ZNF124, VPS36, GNRHR, BMS1P4, SNORD125, MIR4701, SNORD14E, LRFN1, EBLN2, GRK6, TMPRSS9, WDR90, RBM26, ARMC2, NDUFS2,
SNORA71C, SLC4A1, INSIG1, DDX12P, CASP3, CDYL, ZGPAT, E2F2, ZNF672, LOC729603, PRCC, LINC01089, SNORD110, SLX4, KIF14, SNORA27, LOC646214, RBM44, WDR12, TIPRL, MLLT10, NR3C2, LOC100506276, SNORD48, AFG2B,
ZNG1A, SNHG1, BBS7, TOP1P1, ZNF407, MTPAP, BCOR, LDLRAP1, LINC00938, NCAPG, CNBD2, TLCD5, DARS2, MRPS14, ZNF18, MT-TD, ANKRD36, KCNIP4, NFIL3, ERVK13-1, MIR4292, H2BC18, RNF103, CEP83-DT, CAND2,
KIAA1328, VPS13A-AS1, HYLS1, CCR10, R3HDM1, GMDS-DT, METTL18, KLRA1P, FH, MIR570, PHIP, DCAF8, PARD3, CENPC, RNF115, UQCRHL, ASH1L, PIGM, NPIPB3, LOC100288069, SYNE3, ZNRD2-DT, SNORA51, SNORA17B, FTX,
CHKB, ZNF121, MYBL1, ADA, TROAP, ASB16-AS1, LOC100289580, ARID2, SNORD4A, RBP5, LIN9, ZNF692, ZNF37BP, DCPS, ZNF700, SEPSECS-DT, ERC1, SUV39H1, CCT6B, ARNT, PMF1-BGLAP, LOC646762, LOC100129215, LOC100147773, CFAP53,
SDE2, PLK4, TXNDC5, TXNDC11, MINPP1, SNHG12, B4GALT3, IL6R, ANKDD1A, MCM10, ASB16, LYSMD4, DCDC2B, SLC7A5P1, LOC100288123, SLC23A1, EPC1, ATXN7, H3-3A, PLK1, INSR, RASA4CP, PRPF3, STAU2, TSEN15,
WDR33, SCARNA12, SLC15A2, ADM2, SFXN2, DDX55, RPS15AP10, FBXO48, ARHGAP21, MPHOSPH9, BET1L, PABPC4, MIR1914, PPHLN1, CENPF, SNORD38A, ZNF443, ETFDH, LOC100507670, CLYBL, ENO3, PUS7L, CEP295, KCNQ1OT1, PCM1,
NUDT17, BLOC1S5-TXNDC5, WHRN, GLCCI1, H2AC7, AIFM1, RNF170, SNORD65, CASP10, ATF6, SFT2D2, LINC00957, ANKMY1, NSUN6, BGLAP, RPRD2, RAD51D, ANAPC5, ALDH1L2, TUBB1, NBPF11, N4BP2L1, SCYL3, MED13L, ARFRP1,
CWF19L2, ADD1, PI4KB, ABHD18, CCNA2, GPR179, PPP2R2A, FLAD1, PYGO2, SEC24D, PET100, HMBOX1, PSEN2, TRAF6, ADCY10, PAK1, USO1, ZNF799, POLR2B, SNX18, CTHRC1, MIR4741, SNORD45B, ZAN, UBE2J1,
TAF3, PRPF18, EOLA1, CHD4, HDGF, TPR, NDE1, NPIPA5, ZNF519, GRIK1, H2BC17, SNORD18C, ANKRD36BP1, PREPL, SNORD10, TEX22, TTLL3, RAB30-DT, EPRS1, RPS10P7, NUMB, CIRBP-AS1, ADAR, HADH, HNRNPLL,
THNSL1, RNF34, TIMM44, SNORD49A, SPATS2, TBR1, ANKRD26, SOS1-IT1, SAPCD1, INTS6L, LOC100506127, H3C4, CCNT1, INTS6, SNORD45A, SDAD1, ZNF598, TMEFF1, MTHFD2L, SNORD6, SNORD84, MEF2D, LIX1L, PIP4K2A, DPM1,
RPL23AP64, RCOR3, REX1BD, MT-TA, N4BP2, MT-TS1, MDH1, AARS1, LOC100506472, OXSM, TRIM24, TSPAN33, LOC100287049, RO60, ACBD3, NKRF, SCART1, ZKSCAN3, SNORD73A, UFC1, PEX11B, RAVER2, CCDC163, MIR621, ARPC5,
NME9, RYR3, BMP6, CHKB-CPT1B, CTAGE7P, NAA16, FIRRM, POGZ, MTND2P28, ATP11C, SNORA73B, SNORD103A, CCDC134, RWDD4, TUT7, EDC4, PRMT9, H2BC11, KLF12, FOXRED1, FASTKD1, LOC732360, LOC100507487, PARP1, SNORA73A,
ACTA1, UBR7, FBXW7, TDG, RBBP6, HIPK3, USP2, FAM186B, MINAR1, SNORD62B, MPC1, FCSK, RUMY4, SNORD52, TENT5C, ZNF398, EZH2, MT-TS2, LENG9, ZBTB49, METTL16, LOC100506473, AURKAP1, KMT5A, SNORA5C,
SVIP, LIN54, MAGOHB, H1-2, ATP13A1, PYROXD2, LOC100506486, ZNF708, CAVIN4, C21orf91, UQCRH, MT-TL2, SUGP2, EPM2AIP1, MAN1A1, ZSCAN9, RGL1, YJU2B, H3P6, SMG1P2, DHODH, ZMYND11, TEX19, IFI27L1, SNORD104,
POLR3B, MANEA, SCAMP3, MASTL, DNAAF1, MLLT3, RUMY1, XBP1, DANCR, UNC13B, THAP9, TDRD3, LOC100288846, ANKRD36B, MALAT1, MTRNR2L2, ATAD1, MLXIP, PLEKHA8P1, PTPN7, RPP38, BRAF, ZNF791, LOC100506606, SNORA70,
LOC100133315, TUBGCP6, SNORD42A, LOC100129924, WEE1, MEGF6, FSAF1, SDHAP2, EME2, TBC1D10B, RAB3GAP2, TMEM109, ANP32A-IT1, TDRKH, LMBRD2, FAM86B3P, ELL, SLC25A45, RAD51-AS1, CNTF, UBALD2, ARHGAP45, FBXL8, SNORD18B, MBD1,
ADAT2, RTCA-AS1, POLA2, TAF9B, SPCS2P4, MSS51, POLR1HASP, AHCTF1, SNHG9, SNORA71A, MBNL1-AS1, CDKN1B, UPF3A, WAC, SPHK2, ZNF432, GFI1, LOC730183, PIM2, TMC8, SMAD1, NBPF15, PDK1, ATL2, TAS2R14,
LRP2BP, PYROXD1, C1D, SNORD42B, TAF1L, U2AF1L4, FBXO46, APOBEC2, MTA2, E4F1, NIT1, EXOC8, NPFF, GATAD2B, LYG1, SWT1, ATP6V0A2, COG2, MT-TQ, SNORD16, NUDT8, NXT2, STX18-AS1, TMC2, XRCC2,
CASP8, ZNF17, FANCA, TUBE1, MIR616, CLASRP, CCAR1, SPDYE1, LOC100133331, GHRL, HEXD, FLJ38717, ZC3H4, TET2, NKTR, AFG2A, ARAP1-AS2, PRSS53, SSR2, APOL6, CLASP2, UBE2Q2P1, PIPSL, DCAF15, GABPB2,
LMO4, PRG4, TIMM21, ARHGEF9, CHSY1, ZDHHC11, FOXO3, CDR2, RASA3, SNORD58C, SEC61G, KLF13, AKAP17A, HELQ, PTEN, MT-TL1, PTGR3, SNORD36C, LOC100506746, UBXN4, PRR14, CCNT2, MSANTD2, FRMD8, SEC24B,
ETV3, DDX59, SDHAP1, MIR186, LOC81691, MSANTD3-TMEFF1, DAZAP1, LIN52, MYADML2, LOC100505620, BCL9, ZBED5, VWA7, GAPDHS, NARF-IT1, FANCD2OS, PIF1, DENND10, OCEL1, RPS28, SECISBP2, SRSF10, DTL, CCNL1, SNORA56,
ARHGAP19-SLIT1, MAP3K21, SLC18A2, JTB, LIMD1-AS1, RASSF4, EOLA1-DT, LINC01004, ZNF333, LIMD1, EXOG, ERCC6L2-AS1, MT-TI, BRCA2, ABCB10, AMY2B, ZNF671, ATG2B, ZBTB3, WBP11P1, MT-TH, UBE2E2, OTUB2, ZNF460, LOC150776,
VRK3, SNORD67, CCDC66, MIR570HG, SNORA9, NPIPB5, BMP8B, SRPK2, RC3H1, RRP8, PPM1K, PLPP5, SH3TC1, MIRLET7D, SMG7, INO80D, RBM33, CYBA, ZNF275, ZNF419, MIR1306, DLEU2L, DUSP22, ATAD5, UHMK1,
SNORD12B, CHD2, SNRPGP15, LINC01126, MIR4469, CPNE5, CDIP1, KLHL15, CDCA8, UBN1, LARP1B, ALG10, HBS1L, PDZD8, LOC100129917, UQCC4, FAM89B, RNF169, PBK, LCAT, SS18, LOC100289561, ZNF530, SEPTIN6, LOC646719,
KIAA0040, SETDB1, MIR324, SLC38A5, RNR2, NRF1, PLEKHG4B, ABHD3, SRPK3, CHST12, ANKRD17, PABIR1, LRRC37A2, LRRC37A4P, ZNF248, TRNAU1AP, TCN2, ALDH6A1, MYSM1, SNORA62, TCF3, SNORA3B, TAF4B, INTS12, ZDBF2,
DRD4, SPCS3, NPIPA1, VAMP2, SYVN1, XRCC3, IGFLR1, SDCBP2-AS1, INSRR, IRF2BPL, TAF1D, NLRP9, ZNF687, MND1, HCFC2, ZNF235, VN1R1, TEX14, PHOX2A, POT1, MFSD8, PDE7A, UFL1, DUSP28, ADM5,
SNORA29, LOC100289092, USP53, ARHGAP11A, TRIM35, FAM229A, PTCD2, KRI1, TTC3P1, PBXIP1, UCKL1-AS1, SRPRA, GMPPB, NNT-AS1, TTC16, API5, GNG7, ILF2, BARD1, CHTOP, HEATR5B, PPP1R21, RASSF5, CDKL5, ISG20L2,
SH2B1, TECTA, MCEE, MYO1H, ADAM32, ZNF35, TMT1A, VPS37B, RHBDF2, ANGEL2, MTRR, ARHGAP33, MTRF1L, ZNF37A, TMEM218, TBX21, AGA, PLAG1, PLCL2, RABIF, BOD1L1, H2AC15, SLC25A42, SMC4, PDIK1L,
LOC100134822, LOC730101, KLF2, BUB1B, C11orf71, WDR37, MEI1, LENG8, GATM, CPT1B, RBM39, DNAI7, LOC100506282, KNL1, SPAG8, HELB, UCKL1, BTN2A2, MYH11, DRP2, ZNF784, RAC2, GPATCH2, HES6, H2BC21,
SLC25A44, XPA, SNORD45C, HMGB2, RORA, UBTF, KMT2E, LOC100653247, WDR44, YJEFN3, SLC15A4, XRRA1, POLR3C, CHEK1, ANGEL1, DDX28, CXXC1, DIPK1A, UBA5, MYH15, FDXACB1, NEAT1, RBBP8, NAGPA-AS1, HPRT1,
CNOT6L, PLAGL2, KIF24, QSOX2, ZNF814, SHPRH, EOLA2-DT, SNORD50A, PRDM10-DT, NAA80, PROB1, CTSO, RASA2, ERN1, ARHGAP4, VMAC, BCO2, LDHD, STARD9, LARP4B, BMAL1, LOC100131373, HCG27, ZNF22, KIF21A,
SLC9B1, PPP1R2B, TSSK4, SMG1P1, GUF1, LOC401320, CFAP70, FBXW4P1, PLEKHJ1, LOC100131564, TCEANC, VPS35L, ATP13A3, TUT1, DOT1L, TMEM143, INTS7, TPCN2, ZSCAN5B, NHLH1, AMD1, SH2B2, RSRC2, EYS, GCDH,
FOXN3-AS1, ARAP1, OXCT1, HIRA, GANC, PRR4, SLC10A7, SNORA66, MICAL1, MT-TY, SMA4, DEPTOR, ABCA7, LOC100507002, SEPTIN7P2, SPPL2B, RBM5-AS1, ATP5F1A, ZNF484, LOC90834, TMPO, NRIP2, SFXN4, SEC63, ALMS1,
OGFOD2, GNRH2, NIPA2, SNORA31, DICER1-AS1, COL4A3, ANKRD36C, FAM86FP, TIMM17A, RCCD1, NCOA2, SPATA9, TMEM107, SNHG6, PPP2R5C, ARID5A, OGT, SNORA50C, MIR4691, HNRNPA1L2, STK4, PDPK1, KRTCAP2, FCHO1, SHROOM3,
MTMR6, DAP3, ATF4, TMEM186, IMMP1L, PRKD2, METTL13, ROCK1, SPHAR, UQCRFS1, CHAC1, BORCS5, FAM76B, ZNF222, MAPKAPK2, ADAM1A, ZNF587B, MIR4742, RSPO1, TXK, MT-TC, SDC1, CCDC150, CCDC159, ZNG1B,
WDPCP, SSBP2, CCDC121, SHMT1, DNM3, SNORA68, LTB4R, TAF1C, LOC100506596, RUNX2, ZBTB25, VPS72, SRSF2, CNST, MYH7B, LNX2, LOC652276, DEF6, ALG5, RBM12B-AS1, IBA57, CARF, ANP32CP, MIR4639, SH3BP5L,
ANXA2R, GHRLOS, ZNF624, SCAF11, SRCAP, RBM17, MIR4315-2, EOLA2, MTLN, KCNN3, LOC100507306, PPP1R12A, MT-TG, ACAT1, FNDC3A, UVRAG, RBM8A, SNORA75, N4BP1, MIR637, NLRC5, FPGT-TNNI3K, ARHGAP19, SYT2, SNORD98,
SRRM2, MRPL9, AVEN, SLC39A8, MT-TK, FBXO5, COX10, LOC100129104, ZNF638-IT1, SLC25A28, MTRNR2L8, ZNF407-AS1, CDK5RAP3, KRAS, GLT8D1, ZNF518A, MT-TN, ASF1A, SCARNA15, RBM6, GRK4, ABHD17A, MIR600, GPHN, CELSR3,
ADCY6, ZNF527, TMEM175, LOC286190, DDX39A, ZNF674-AS1, AFG3L1P, RSKR, MDM4, PTPN6, MUSTN1, SLC3A1, ZNF75D, NAIF1, ETV2, SCARNA27, MAD2L1, CHADL, MPHOSPH10, SREBF2, TSSK3, SNORD96A, DRG2, SPRN, NUP62,
SMG1P7, DCAF16, ZNF586, VWA8, NADK2, SELENOT, MMAA, MATCAP1, GNPAT, ZDHHC2, AFMID, ATP11B, DNA2, DDX17, LINC01311, SGO2, NAF1, DENND6A, ARHGAP9, NIPBL, CHIC1, LTAP1, CFAP97, ATF2, TARS2,
NARS1, FICD, CCDC88A, MTM1, LOC100293704, SELPLG, MAP4K1, PLP2, SEL1L, SUCO, CHTF18, SLFNL1, CATSPER2, LMOD1, CACNB2, MCM6, SNORD118, RPL32P3, ZNF75A, TAF1, CEP85, DOK3, C1orf74, LINC00630, NMRK1,
LINC03124, NOXRED1, SMARCAD1, RAB15, LEKR1, NOAZFP, CORO7, SPATA31H1, GARNL3, ABI1, RNY5, ATG16L2, LOC642423, ECT2L, HARBI1, IRAK4, KBTBD8, LOC389765, PEX19, PRKAB2, RFX1, RBM25, ERMARD, SMYD4, LSM8,
ARAF, SRPRB, SYCE1L, LOC100507071, TRAPPC11, RPS12, TMEM198B, LOC100130691, PKD1P1, MIR548D1, ARMCX3-AS1, EPOR, MIR3618, MYCBP, FIP1L1, ANKRD13D, C20orf96, HSF4, LIN7B, BNIPL, LOC389906, CCNG1, NXF1, CISD2, MIR2110,
LOC100505771, UBE2G1, ZNF182, SOAT2, GJA9-MYCBP, H3C10, NEK3, FAM184B, CHD1L, MIR548AA1, ARHGEF10L, CSAD, BCAT2, SERPINE3, TACC3, EXO1, DYNLT2, PAXBP1, STK26, AMIGO3, GOSR2, USP49, ITGB1BP2, GGACT, RMDN2,
NEMP1, RNASEH2B, SESN1, SNORD15B, MIR4461, THSD1P1, MTRNR2L1, LOC100506023, MYO15A, C1QTNF3, FCER1G, GOLGA8A, SNHG10, ADORA2A-AS1, YTHDC1, EFCAB5, LOC283693, CTRL, G3BP2, ZNF417, GADD45B, BCKDHB, GOLPH3L, HAUS5, PGGHG,
SLC38A1, NDUFAF4, RAD54L2, WDR62, BCYRN1, ZNF862, AQP3, CEP152, PSMB10, CEP76, ANKRD39, CRNDE, SNORD1C, ATG4A, ZNF678, TRAF3IP3, LOC440300, ARIH2OS, FAM193A, NNT, HERPUD1, TIGD7, CHST15, XPO4, C18ORF21,
LOC100130093, USE1, GAB1, MRPS27, ACAD8, TRAPPC8, BTG2, ZNF236, MRPS25, NEIL3, PNLDC1, MT-TF, POLE, FLJ37035, ZNF296, RFLNB, ZNF33A, OSTC, BTBD18, HNRNPA2B1, SPRED3, CFAP44, PAQR4, CDK6, MMUT,
DNAJA3, CASP8AP2, WAS, SMAD7, YAF2, STX2, LOC100270804, MLANA, NDC80, MYCBP2, NPHP4, GCSHP3, INTS5, DYRK4, TNPO2, EIF2B1

Gene set: OPM-2
